Organism: Bos taurus
Source: Gene Ontology annotations
Aspect: biological process
Evidence codes: IEA electronic annotation; ISS sequence or structural similarity

Genes annotated directly (1):
- IFT20 (intraflagellar transport 20): involved in, ISS; IEA

Further genes annotated to more specific terms (1):
- ADIPOQ (adiponectin, C1Q and collagen domain containing)

GO term: regulation of platelet-derived growth factor receptor-alpha signaling pathway
Any process that modulates the frequency, rate or extent of platelet-derived growth factor receptor-alpha signaling pathway.
Identifier: GO:2000583
Synonyms: regulation of alphaPDGF receptor signaling pathway; regulation of PDGF receptor-alpha signaling pathway; regulation of platelet-derived growth factor receptor-alpha signalling pathway
Parent terms: is a regulation of platelet-derived growth factor receptor signaling pathway
Regulates: regulates platelet-derived growth factor receptor-alpha signaling pathway
Child terms with annotated genes: negative regulation of platelet-derived growth factor receptor-alpha signaling pathway (1)
